# single-stranded DNA endonuclease activity

Organism: Mus musculus
Source: Gene Ontology annotations
Aspect: molecular function
Evidence codes: IBA biological aspect of ancestor; IEA electronic annotation; ISO sequence orthology; ISS sequence or structural similarity; NAS non-traceable author statement

Catalysis of the hydrolysis of ester linkages within a single-stranded deoxyribonucleic acid molecule by creating internal breaks.

Genes annotated directly (11):
- Aste1 (asteroid homolog 1): enables, ISS; IEA; ISO
- Bivm (basic, immunoglobulin-like variable motif containing): enables, IBA
- Dclre1c (DNA cross-link repair 1C): enables, ISO; IEA
- Ercc1 (excision repair cross-complementing rodent repair deficiency, complementation group 1): contributes to, IEA; ISO
- Ercc4 (excision repair cross-complementing rodent repair deficiency, complementation group 4): enables, ISO
- Ercc5 (excision repair cross-complementing rodent repair deficiency, complementation group 5): enables, IBA
- Mre11a (MRE11A homolog A, double strand break repair nuclease): enables, IBA; IEA; ISO
- Ptbp1 (polypyrimidine tract binding protein 1): enables, ISO
- Rad50 (RAD50 double strand break repair protein): contributes to, ISO
- Rbbp8 (retinoblastoma binding protein 8, endonuclease): enables, IEA; ISO
- Setmar (SET domain without mariner transposase fusion): enables, ISO

Complexes and other annotated entities (1):
- BRCA1-C complex: enables, NAS PMID:29709199

Further genes annotated to more specific terms (3):
Snd1, Xrcc1, Xrcc4

Identifier: GO:0000014
Synonyms: single-stranded DNA endodeoxyribonuclease activity
Parent terms: is a DNA endonuclease activity; is a hydrolase activity, acting on ester bonds
Child terms with annotated genes: 3' overhang single-stranded DNA endonuclease activity (6)
